Cell type: Lymphoid progenitor cell, Bone marrow
Species: Homo sapiens
Database: CellMarker 2.0
Cell Ontology: CL:0000838
Papers: MYC Promotes Bone Marrow Stem Cell Dysfunction in Fanconi Anemia. Cell stem cell 2020 (PMID 32997960)
Tissue: Bone marrow
Condition: normal

Marker genes (1):
- SELL (selectin L): experiment (PMID 32997960)
